Organism: Xenopus laevis
Source: Alliance of Genome Resources disease annotations
Evidence codes: IEA electronic annotation

Associated genes (1):
- mtpap.L (mitochondrial poly(A) polymerase L homeolog): implicated via orthology, IEA based on MTPAP (Hsa)

Disease: spastic ataxia 4
A spastic ataxia that is characterized by cerebellar ataxia, spasticity, dysarthria and optic atrophy, has material basis in homozygous mutation in the MTPAP gene on chromosome 10p11.
Identifier: DOID:0050943
Synonyms: MTPAP-RELATED CONDITION; spastic ataxia 4, autosomal recessive; SPAX4
Parent terms: is a autosomal recessive disease; is a spastic ataxia
